Compounds and their targets, DGIdb
Organism: Homo sapiens

KML29: MGLL (inhibitor; GuideToPharmacology)
ABD-1970: MGLL (inhibitor; GuideToPharmacology)
JZL184: MGLL (inhibitor; GuideToPharmacology)
JNJ-42226314: MGLL (inhibitor; GuideToPharmacology)
COMPOUND 4F [PMID: 34328319]: MGLL (inhibitor; GuideToPharmacology)
COMPOUND 36 [PMID: 32429662]: MGLL (inhibitor; GuideToPharmacology)
JJKK 048: MGLL (inhibitor; GuideToPharmacology)
MJN110: MGLL (inhibitor; GuideToPharmacology)
MAGLI 432: MGLL (inhibitor; GuideToPharmacology)
O6-[3-(AMINOMETHYL)BENZYL]GUANINE: MGMT (DTC)
TRIAZENE COMPOUND: MGMT (NCI)
G207: MGMT (NCI)
NITROSOUREA COMPOUND: MGMT (NCI); HPRT1 (NCI)
O6-Benzylguanine alkylade: MGMT (TTD)
RECOMBINANT TYROSINASE-RELATED PROTEIN-1: MIA (NCI)
SUN-N8075: MID1 (TTD)
TCMDC-124484: MIF (DTC)
Anti-MIF antibodies: MIF (TTD)
COR100140: MIF (TTD)
ISO-1: MIF (TTD)
ANTI-MIF MONOCLONAL ANTIBODY: MIF (TdgClinicalTrial)
IMALUMAB: MIF (inhibitor; ChEMBL)
COBOMARSEN: MIR155 (TTD)
REMLARSEN: MIR155 (TTD); AQP1 (TTD)
GNF-PF-3951: MITF (DTC)
NSC-7936: MITF (DTC)
TCMDC-124676: MITF (DTC)
GNF-PF-4867: MITF (DTC)
TDR78274: MITF (DTC)
N-(BENZYLCARBAMOTHIOYL)BENZAMIDE: MITF (DTC); EHMT2 (DTC)
TCMDC-125150: MITF (DTC); GMNN (DTC)
DNDI1417560: MITF (DTC); GMNN (DTC); TARDBP (DTC)
ARTEANNUIN B: MITF (DTC); NFE2L2 (DTC)
MNK1 INHIBITOR: MKNK1 (inhibitor; DTC, GuideToPharmacology); MKNK2 (inhibitor; GuideToPharmacology)
TINODASERTIB: MKNK1 (inhibitor; GuideToPharmacology); MKNK2 (inhibitor; GuideToPharmacology)
RECOMBINANT VACCINIA-B7.1 VACCINE: MLANA (NCI)
INCOMPLETE FREUND'S ADJUVANT: MLANA (NCI); EPCAM (NCI); MAGEA3 (NCI)
Polynoma-1: MLANA (TTD); MAGEA3 (TTD); TYR (TTD)
Multi-epitope peptide melanoma vaccine: MLANA (TTD); PMEL (TTD); TYR (TTD)
IMMUNOTHERAPY REGIMEN MKC-1106-MT: MLANA (TTD); TYR (TTD)
